# Keratosis follicularis spinulosa decalvans

Organism: Homo sapiens
Source: Orphanet rare diseases and associated genes

Keratosis follicularis spinulosa decalvans is a rare genodermatosis occurring during infancy or childhood, predominantly affecting males, and characterized by diffuse follicular hyperkeratosis associated with progressive cicatricial alopecia of the scalp, eyebrows and eyelashes. Additional findings can include photophobia, corneal dystrophy, facial erythema, and/or palmoplantar keratoderma.

Associated genes (3):
- LRP1 (LDL receptor related protein 1): disease-causing germline mutation(s) (loss of function), PMID:26142438
- MBTPS2 (membrane bound transcription factor peptidase, site 2): disease-causing germline mutation(s), PMID:20672378
- SAT1 (spermidine/spermine N1-acetyltransferase 1): candidate gene tested, (not yet assessed) PMID:12215835

Identifier: ORPHA:2340
Parent terms: is a Keratosis pilaris atrophicans
